ER-dependent peroxisome organization (GO:0032581)
Saccharomyces cerevisiae, YeastEnrichr library GO Biological Process 2018

Set type: genes annotated to a Gene Ontology biological process

Genes (9):
- PEX30 (peroxisome biogenesis protein)
- PEX3 (Pex3p)
- YOP1 (Yop1p)
- RTN1 (Rtn1p)
- SEC39 (Sec39p)
- DSL1 (Dsl1p)
- PEX29 (Pex29p)
- RTN2 (Rtn2p)
- PEX19 (Pex19p)
